Organism: Homo sapiens
Source: TFLink, small-scale evidence (part 2 of 2)

Targets, continued:
- PCDHB11: inferred by curator [TRED]; PMID 17202159
- CD8A: chromatin immunoprecipitation assay, inferred by curator [GTRD, ReMap, TRED]; PMID 29126285, 27924024, 17202159
- HLA-DRA: chromatin immunoprecipitation assay, inferred by curator [GTRD, ReMap, TRED]; PMID 29126285, 27924024, 17202159
- GDNF: chromatin immunoprecipitation assay, inferred by curator [GTRD, ReMap, TRED]; PMID 29126285, 27924024, 17202159
- VGF: chromatin immunoprecipitation assay, inferred by curator [GTRD, ReMap, TRED]; PMID 29126285, 27924024, 17202159
- PLAT: chromatin immunoprecipitation assay, inferred by curator [GTRD, ORegAnno, PAZAR, ReMap, TRED, TRRUST]; PMID 29126285, 26578589, 8647095, 18971253, 27924024, 17202159 and 1 more
- PPP2R2B: chromatin immunoprecipitation assay, inferred by curator [GTRD, TRRUST]; PMID 29087512, 27924024, 20533062
- HLA-G: inferred by curator [TRED]; PMID 17202159
- ATP1A1: chromatin immunoprecipitation assay, inferred by curator [GTRD, TRED]; PMID 27924024, 17202159
- INHBA: chromatin immunoprecipitation assay, inferred by curator [GTRD, TRED]; PMID 27924024, 17202159
- AQP2: inferred by curator [TRED]; PMID 17202159
- TNF (tumor necrosis factor): chromatin immunoprecipitation assay, inferred by curator [ReMap, TRED]; PMID 29126285, 17202159
- CCL5 (C-C motif chemokine ligand 5): inferred by curator [TRED, TRRUST]; PMID 17202159, 29087512, 11413310
- HTR2A: chromatin immunoprecipitation assay, inferred by curator [GTRD, TRED]; PMID 27924024, 17202159
- FLII: chromatin immunoprecipitation assay, inferred by curator [GTRD, ReMap, TRED]; PMID 29126285, 27924024, 17202159
- ADRA1A: chromatin immunoprecipitation assay, inferred by curator [GTRD, ReMap, TRED, TRRUST]; PMID 29126285, 10520459, 27924024, 17202159, 29087512
- BDNF: chromatin immunoprecipitation assay, inferred by curator [GTRD, KEGG_via_DoRothEA, ReMap, TRRUST]; PMID 29126285, 27899662, 11719924, 27924024, 29087512
- CYP27B1: chromatin immunoprecipitation assay, inferred by curator [GTRD, ReMap, TRED]; PMID 29126285, 27924024, 17202159
- PPARG: chromatin immunoprecipitation assay, inferred by curator [GTRD, ReMap, TRED]; PMID 29126285, 27924024, 17202159
- CRTC1: chromatin immunoprecipitation assay, inferred by curator [GTRD, ReMap, TRRUST]; PMID 29087512, 17334997, 29126285, 27924024
- SPRY2: chromatin immunoprecipitation assay, inferred by curator [GTRD, ReMap, TRED, TRRUST]; PMID 29126285, 14644509, 27924024, 17202159, 29087512
- CALCA: chromatin immunoprecipitation assay, inferred by curator [GTRD, ReMap, TRED]; PMID 29126285, 27924024, 17202159
- GRM5: inferred by curator [TRED]; PMID 17202159
- PDCL: chromatin immunoprecipitation assay, inferred by curator [GTRD, ReMap, TRED]; PMID 29126285, 27924024, 17202159
- UGT8: chromatin immunoprecipitation assay, electrophoretic mobility shift assay, inferred by curator [GTRD, HTRI, ReMap, TRED]; PMID 29126285, 27924024, 17202159, 15229398, 22900683
- HFE: inferred by curator [TRED]; PMID 17202159
- VEGFA: chromatin immunoprecipitation assay, inferred by curator [GTRD, IntAct_via_DoRothEA, ReMap]; PMID 29126285, 26350463, 27924024, 24234451
- CCND1: chromatin immunoprecipitation assay, inferred by curator [GTRD, ReMap, TRED]; PMID 29126285, 27924024, 17202159
- SMAD6 (SMAD family member 6): chromatin immunoprecipitation assay, inferred by curator [GTRD, ReMap, TRRUST]; PMID 29087512, 29126285, 27924024, 14755548
- CXCR4: chromatin immunoprecipitation assay, inferred by curator [GTRD, ReMap, TRED, TRRUST]; PMID 29126285, 11874984, 27924024, 17202159, 29087512
- RAB25: chromatin immunoprecipitation assay, electrophoretic mobility shift assay, inferred by curator [GTRD, HTRI, ReMap]; PMID 21075212, 27924024, 29126285, 22900683
- KCNN3: chromatin immunoprecipitation assay, inferred by curator [GTRD, ReMap, TRED]; PMID 29126285, 27924024, 17202159
- SNAI1: chromatin immunoprecipitation assay, inferred by curator [GTRD, ReMap, TRRUST]; PMID 27924024, 29087512, 29126285, 15955695
- ACACA: chromatin immunoprecipitation assay, inferred by curator [GTRD, ReMap, TRRUST]; PMID 19842072, 29087512, 29126285, 27924024
- SLC5A5: chromatin immunoprecipitation assay, inferred by curator [GTRD, ReMap, TRED]; PMID 29126285, 27924024, 17202159
- GH2: chromatin immunoprecipitation assay, inferred by curator [GTRD, ReMap, TRED]; PMID 29126285, 27924024, 17202159
- CHRNA7: chromatin immunoprecipitation assay, inferred by curator [GTRD, TRED]; PMID 27924024, 17202159
- NR3C1 (nuclear receptor subfamily 3 group C member 1): chromatin immunoprecipitation assay, inferred by curator [GTRD, ReMap, TRED]; PMID 29126285, 27924024, 17202159
- SMAD9: chromatin immunoprecipitation assay, inferred by curator [GTRD, TRED]; PMID 27924024, 17202159
- MUC1: chromatin immunoprecipitation assay, inferred by curator [GTRD, ReMap, TRED]; PMID 29126285, 27924024, 17202159
- PXMP2: chromatin immunoprecipitation assay, inferred by curator [GTRD, ReMap, TRED]; PMID 29126285, 27924024, 17202159
- NMNAT2: chromatin immunoprecipitation assay, inferred by curator [GTRD, ReMap, TRRUST]; PMID 22027994, 29087512, 29126285, 27924024
- TGFB1: chromatin immunoprecipitation assay, inferred by curator [GTRD, ReMap, TRED]; PMID 29126285, 27924024, 17202159
- ADRB2: inferred by curator [TRED]; PMID 17202159
- NOLC1: chromatin immunoprecipitation assay, electrophoretic mobility shift assay, inferred by curator [GTRD, HTRI, ReMap, TRRUST]; PMID 29126285, 27924024, 21266110, 29087512, 22900683
- SLC25A21 (solute carrier family 25 member 21): chromatin immunoprecipitation assay, inferred by curator [GTRD, TRED]; PMID 27924024, 17202159
- CCK: chromatin immunoprecipitation assay, inferred by curator [GTRD, TRRUST]; PMID 15073527, 29087512, 27924024, 15030385
- INS: inferred by curator [TRED]; PMID 17202159
- ELN: chromatin immunoprecipitation assay, inferred by curator [GTRD, ReMap, TRED]; PMID 29126285, 27924024, 17202159
- SERPINB2: chromatin immunoprecipitation assay, inferred by curator [GTRD, TRED]; PMID 27924024, 17202159
- UBE2I: chromatin immunoprecipitation assay, inferred by curator [GTRD, ReMap, TRED]; PMID 29126285, 27924024, 17202159
- GNRHR: inferred by curator [TRED]; PMID 17202159
- CGA: chromatin immunoprecipitation assay, inferred by curator [GTRD, ReMap, TRED, TRRUST]; PMID 29126285, 10341006, 27924024, 17202159, 29087512
- IL5RA: chromatin immunoprecipitation assay, inferred by curator [GTRD, ReMap, TRED, TRRUST]; PMID 9742933, 29126285, 27924024, 17202159, 29087512
- CD55: chromatin immunoprecipitation assay, inferred by curator [GTRD, ReMap, TRED]; PMID 29126285, 27924024, 17202159
- NF1: chromatin immunoprecipitation assay, inferred by curator [GTRD, ReMap, TRED, TRRUST]; PMID 29126285, 10435592, 27924024, 17202159, 29087512
- IL2: chromatin immunoprecipitation assay, inferred by curator [ReMap, TRED, TRRD_via_DoRothEA, TRRUST]; PMID 29126285, 11752324, 8814256, 17202159, 29087512
- TWF2: chromatin immunoprecipitation assay, inferred by curator [GTRD, ReMap, TRED]; PMID 29126285, 27924024, 17202159
- IL1B: chromatin immunoprecipitation assay, inferred by curator [GTRD, TRED]; PMID 27924024, 17202159
- SPRR1B: electrophoretic mobility shift assay, inferred by curator [HTRI]; PMID 20042643, 22900683
- NFE2: chromatin immunoprecipitation assay, inferred by curator [GTRD, ReMap, TRED]; PMID 29126285, 27924024, 17202159
- TRH: inferred by curator [TRED, TRRUST]; PMID 11134186, 17202159, 9827656, 29087512
- RETN: inferred by curator [TRED]; PMID 17202159
- NRF1: chromatin immunoprecipitation assay, inferred by curator [GTRD, ReMap, TRRUST]; PMID 20587593, 29087512, 29126285, 27924024
- PPP2CA (protein phosphatase 2 catalytic subunit alpha): chromatin immunoprecipitation assay, inferred by curator [GTRD, ReMap, TRRUST]; PMID 29087512, 17526027, 29126285, 27924024
- TGFB3 (transforming growth factor beta 3): chromatin immunoprecipitation assay, inferred by curator [GTRD, TRED]; PMID 27924024, 17202159
- LYL1: chromatin immunoprecipitation assay, inferred by curator [GTRD, ReMap, TRRUST]; PMID 29087512, 29126285, 27924024, 23000483
- MSMB: chromatin immunoprecipitation assay, inferred by curator [GTRD, ReMap, TRED, TRRUST]; PMID 29126285, 9704017, 27924024, 17202159, 29087512
- MCAM (melanoma cell adhesion molecule): chromatin immunoprecipitation assay, inferred by curator [GTRD, ReMap, TRED]; PMID 29126285, 27924024, 17202159
- WHR1: chromatin immunoprecipitation assay, inferred by curator [GTRD, ReMap, TRRUST]; PMID 11593399, 29087512, 29126285, 27924024
- TIMP1: chromatin immunoprecipitation assay, inferred by curator [GTRD, ReMap, TRED]; PMID 29126285, 27924024, 17202159
- GRPR: chromatin immunoprecipitation assay, inferred by curator [GTRD, ReMap, TRRUST]; PMID 29087512, 29126285, 27924024, 18483184
- LDHA: chromatin immunoprecipitation assay, inferred by curator [GTRD, ReMap, TRED]; PMID 29126285, 27924024, 17202159
- SLC19A1: chromatin immunoprecipitation assay, inferred by curator [GTRD, ReMap, TRED, TRRUST]; PMID 29126285, 11078737, 27924024, 17202159, 29087512
- MYH10: chromatin immunoprecipitation assay, inferred by curator [GTRD, ReMap, TRED]; PMID 29126285, 27924024, 17202159
- PBX1 (PBX homeobox 1): chromatin immunoprecipitation assay, inferred by curator [GTRD, TRRUST]; PMID 17187171, 29087512, 27924024
- NFE2L1 (NFE2 like bZIP transcription factor 1): chromatin immunoprecipitation assay, inferred by curator [GTRD, ReMap, TRRUST]; PMID 20587593, 29087512, 29126285, 27924024
- ICAM1: chromatin immunoprecipitation assay, inferred by curator [GTRD, ReMap, TRED]; PMID 29126285, 27924024, 17202159
- NPY: inferred by curator [KEGG_via_DoRothEA, TRRUST]; PMID 12967770, 29087512, 27899662
- PTGS1 (prostaglandin-endoperoxide synthase 1): inferred by curator [TRED]; PMID 17202159
- SFTPA2: chromatin immunoprecipitation assay, inferred by curator [GTRD, ReMap, TRED]; PMID 29126285, 27924024, 17202159
- RRM2B: chromatin immunoprecipitation assay, inferred by curator [GTRD, ReMap, TRED, TRRUST]; PMID 29126285, 11978967, 27924024, 17202159, 29087512
- TF: chromatin immunoprecipitation assay, inferred by curator [GTRD, TRED]; PMID 27924024, 17202159
- CHGA: chromatin immunoprecipitation assay, inferred by curator [GTRD, ReMap, TRED]; PMID 29126285, 27924024, 17202159
- DBH: inferred by curator [ORegAnno, PAZAR, TRED]; PMID 17202159, 18971253, 26578589
- IL10 (interleukin 10): chromatin immunoprecipitation assay, inferred by curator [GTRD, HTRI, TRED, TRRUST]; PMID 10540320, 19564345, 22140263, 27924024, 17202159, 29087512 and 2 more
- MAPRE2: chromatin immunoprecipitation assay, inferred by curator [GTRD, TRRUST]; PMID 11593399, 29087512, 27924024
- HPGD: chromatin immunoprecipitation assay, inferred by curator [GTRD, ReMap, TRED, TRRUST]; PMID 29126285, 10650939, 27924024, 17202159, 29087512
- NDC80: chromatin immunoprecipitation assay, inferred by curator [GTRD, ReMap, TRRUST]; PMID 29087512, 29126285, 27924024, 17822787
- ERF: chromatin immunoprecipitation assay, inferred by curator [GTRD, ReMap, TRED]; PMID 29126285, 27924024, 17202159
- FLT1: chromatin immunoprecipitation assay, inferred by curator [GTRD, ReMap, TRED, TRRUST]; PMID 29126285, 7499271, 27924024, 17202159, 29087512
- SLC20A1: chromatin immunoprecipitation assay, inferred by curator [GTRD, ReMap, TRED, TRRUST]; PMID 29126285, 27924024, 11722845, 17202159, 29087512
- UXT: chromatin immunoprecipitation assay, electrophoretic mobility shift assay, inferred by curator [GTRD, HTRI, ReMap, TRRUST]; PMID 29126285, 17761951, 27924024, 29087512, 22900683
- TBP: chromatin immunoprecipitation assay, inferred by curator [GTRD, ReMap, TRED]; PMID 29126285, 27924024, 17202159
- NR5A1: chromatin immunoprecipitation assay, inferred by curator [GTRD, ReMap, TRED]; PMID 29126285, 27924024, 17202159
- PCK1 (phosphoenolpyruvate carboxykinase 1): chromatin immunoprecipitation assay, inferred by curator [GTRD, ReMap, TRED]; PMID 29126285, 27924024, 17202159
- REV3L: chromatin immunoprecipitation assay, inferred by curator [GTRD, ReMap, TRED]; PMID 29126285, 27924024, 17202159
- TLR9: chromatin immunoprecipitation assay, inferred by curator [GTRD, ReMap, TRRUST]; PMID 15294971, 29087512, 29126285, 27924024
- ST3GAL5: chromatin immunoprecipitation assay, inferred by curator [GTRD, TRED]; PMID 27924024, 17202159
- IGFBP1: chromatin immunoprecipitation assay, inferred by curator [GTRD, ReMap, TRED]; PMID 29126285, 27924024, 17202159
- DDX5: chromatin immunoprecipitation assay, inferred by curator [GTRD, TRED]; PMID 27924024, 17202159
- MUC5AC: chromatin immunoprecipitation assay, inferred by curator [HTRI, TRRUST]; PMID 18676374, 29087512, 22900683
- PCSK1: chromatin immunoprecipitation assay, electrophoretic mobility shift assay, inferred by curator [GTRD, HTRI, ReMap, TRED, TRRUST]; PMID 29126285, 8999965, 27924024, 17202159, 29087512, 22900683
- PRL: inferred by curator [TRRUST]; PMID 17187171, 29087512
- CYP11B2: chromatin immunoprecipitation assay, inferred by curator [GTRD, KEGG_via_DoRothEA, TRED, TRRUST]; PMID 11196473, 27899662, 27924024, 17202159, 29087512
- MOG: chromatin immunoprecipitation assay, inferred by curator [ReMap, TRED]; PMID 29126285, 17202159
- FN1: chromatin immunoprecipitation assay, electrophoretic mobility shift assay, inferred by curator [GTRD, HTRI, ORegAnno, PAZAR, ReMap, TRED]; PMID 8803927, 29126285, 26578589, 18971253, 27924024, 17202159 and 1 more
- BST1: chromatin immunoprecipitation assay, inferred by curator [GTRD, TRED]; PMID 27924024, 17202159
- POLG2: chromatin immunoprecipitation assay, inferred by curator [GTRD, ReMap, TRED]; PMID 29126285, 27924024, 17202159
- PLAG1: chromatin immunoprecipitation assay, inferred by curator [FANTOM4_via_DoRothEA, GTRD, ReMap]; PMID 29126285, 15691881, 27924024, 20211142
- CYP11A1: chromatin immunoprecipitation assay, inferred by curator [GTRD, TRED, TRRUST]; PMID 17202159, 11057754, 29087512, 27924024
- IBSP: inferred by curator [TRRUST]; PMID 23485603, 29087512
- NR2F1: chromatin immunoprecipitation assay, inferred by curator [GTRD, ReMap, TRRUST]; PMID 27924024, 29087512, 29126285, 15955695
- CYP11B1: inferred by curator [TRED, TRRUST]; PMID 17202159, 11196473, 29087512
- TSC22D3: chromatin immunoprecipitation assay, inferred by curator [GTRD, ReMap, TRED]; PMID 29126285, 27924024, 17202159
- KAT7: chromatin immunoprecipitation assay, inferred by curator [GTRD, ReMap, TRED]; PMID 29126285, 27924024, 17202159
- HMOX1: chromatin immunoprecipitation assay, inferred by curator [GTRD, ReMap, TRED, TRRUST]; PMID 29126285, 27924024, 14523007, 17202159, 29087512
- GSK3B: chromatin immunoprecipitation assay, inferred by curator [GTRD, ReMap, TRRUST]; PMID 11579131, 29087512, 29126285, 27924024
- ADRB3: inferred by curator [TRED]; PMID 17202159
- NR4A2: chromatin immunoprecipitation assay, inferred by curator [FANTOM4_via_DoRothEA, GTRD, ReMap, TRED]; PMID 29126285, 20211142, 12114266, 27924024, 17202159
- TFRC: chromatin immunoprecipitation assay, inferred by curator [GTRD, ReMap, TRED]; PMID 29126285, 27924024, 17202159
- DRD1 (dopamine receptor D1): chromatin immunoprecipitation assay, inferred by curator [GTRD, ReMap, TRED]; PMID 29126285, 27924024, 17202159
- THPO: chromatin immunoprecipitation assay, inferred by curator [GTRD, TRED]; PMID 27924024, 17202159
- CDK5: chromatin immunoprecipitation assay, inferred by curator [GTRD, ReMap, TRED]; PMID 29126285, 27924024, 17202159
- CYP17A1 (cytochrome P450 family 17 subfamily A member 1): chromatin immunoprecipitation assay, inferred by curator [GTRD, ReMap, TRRUST]; PMID 2543297, 29087512, 29126285, 27924024
- STMN1: chromatin immunoprecipitation assay, inferred by curator [GTRD, ReMap, TRRUST]; PMID 29087512, 29126285, 27924024, 23000483

Transcription factor: CREB1 (cAMP responsive element binding protein 1)
